# cytidine deaminase activity

Organism: Canis lupus familiaris
Source: Gene Ontology annotations
Aspect: molecular function
Evidence codes: IBA biological aspect of ancestor; IEA electronic annotation; ISS sequence or structural similarity

Catalysis of the reaction: cytidine + H+ + H2O = uridine + NH4 and deoxycytidine + H+ + H2O = deoxyuridine + NH4+.

Genes annotated directly (7):
- AICDA (activation induced cytidine deaminase): enables, IBA; IEA; ISS
- APOBEC1 (apolipoprotein B mRNA editing enzyme catalytic subunit 1): enables, IEA
- APOBEC2 (apolipoprotein B mRNA editing enzyme catalytic subunit 2): enables, IBA; IEA
- APOBEC3Z1 (apolipoprotein B mRNA editing enzyme, catalytic polypeptide-like 3Z1): enables, IBA; IEA
- APOBEC3Z3 (apolipoprotein B mRNA editing enzyme, catalytic polypeptide-like 3Z3): enables, IBA; IEA
- CDA (cytidine deaminase): enables, IEA
- CDADC1 (cytidine and dCMP deaminase domain containing 1): enables, IEA

Identifier: GO:0004126
Synonyms: (deoxy)cytidine deaminase activity
Parent terms: is a hydrolase activity, acting on carbon-nitrogen (but not peptide) bonds, in cyclic amidines; is a deaminase activity
